endocardial cell differentiation
Sus scrofa, Gene Ontology annotations

The process in which a relatively unspecialized cell acquires the specialized structural and/or functional features of an endocardial cell. An endocardial cell is a specialized endothelial cell that makes up the endocardium portion of the heart. The endocardium is the innermost layer of tissue of the heart, and lines the heart chambers.

Identifier: GO:0060956
Parent terms: is a cardiac endothelial cell differentiation; part of endocardium development
Aspect: biological process
Evidence codes: IEA electronic annotation

Genes annotated directly (2):
- NOTCH1 (notch receptor 1): involved in, IEA
- SMAD4 (SMAD family member 4): involved in, IEA
